Cell type: regulatory CD4+ T cell, large intestine
Species: Homo sapiens
Database: Human Reference Atlas ASCT+B tables
Located in: gut associated lymphoid tissue (GALT)/Isolated lymphoid follicles (ILF); gut associated lymphoid tissue (GALT)/lamina propria
Organ: large intestine
References: PMID:32160523 PMCID:PMC7155934; https://doi.org/10.1016/j.immuni.2020.02.001; PMID:24997029; https://doi.org/10.1007/978-1-4939-0897-4_3

Gene markers (3):
CD25, CD4, FOXP3

Protein markers (3):
- CD4 (CD4 molecule)
- FOXP3 (forkhead box P3)
- CD25
